Organism: Homo sapiens
Source: Rat Genome Database disease ontology annotations
Evidence codes: EXP inferred from experiment; IAGP association of genotype and phenotype

Genes annotated directly (1):
- HSD3B7 (hydroxy-delta-5-steroid dehydrogenase, 3 beta- and steroid delta-isomerase 7): EXP from CTD; IAGP from ClinVar; IAGP from OMIM; 4 more

Disease: congenital bile acid synthesis defect 1
A congenital bile acid synthesis defect characterized by progressive cholestatic liver disease, giant cell hepatitis, malabsorption of fat and fat-soluble vitamins, increased serum bilirubin and decreased serum cholesterol that has material basis in homozygous or compound heterozygous mutation in the HSD3B7 gene on chromosome 16p.
Identifier: DOID:0111071
Synonyms: 3-beta-hydroxy-delta-5-C27-steroid oxidoreductase deficiency; CBAS1; Congenital Bile Acid Synthesis Defect Type 1 (CBAS1); deficiency of 3-beta-hydroxy-delta-5-C27-steroid oxidoreductase; HSD3B7-RELATED CONDITION
Parent terms: is a congenital bile acid synthesis defect
